Relations of Homo sapiens PIK3R1 in MSigDB transcription factor motif sets, through Pathway Commons

PIK3R1 has its expression controlled by ATP12A; CDC5L; CEBPA; CEBPB; CEBPD; ETS2; FOXO4; HLF; HNF1A; HOXA4; HOXA9; LEF1; MEIS1; NFIL3; NR3C1; ONECUT1; POU3F2; RUNX1; SMAD1; SRY; STAT5A; STAT5B; TAL1; TCF3; VDR.
PIK3R1 has its expression controlled by ZEB1.